Set: Increased Circulating HDL Cholesterol Level (MP:0001556)
Species: Mus musculus
Database: Enrichr library KOMP2 Mouse Phenotypes 2022
Set type: genes associated with a phenotype
Resource: https://www.mousephenotype.org/

Genes (143):
- Ydjc (YdjC homolog (bacterial))
- Fbxo9 (F-box protein 9)
- Reg3g (regenerating islet-derived 3 gamma)
- Ggps1 (geranylgeranyl diphosphate synthase 1)
- Btbd9 (BTB domain containing 9)
- Gemin4 (gem nuclear organelle associated protein 4)
- Ldlr (low density lipoprotein receptor)
- Cav1 (caveolin 1, caveolae protein)
- Lonp1 (lon peptidase 1, mitochondrial)
- Nr1h4 (nuclear receptor subfamily 1, group H, member 4)
- Lrba (LPS-responsive beige-like anchor)
- Adcy2 (adenylate cyclase 2)
- Phf8 (PHD finger protein 8)
- Zbtb24 (zinc finger and BTB domain containing 24)
- Dntt (deoxynucleotidyltransferase, terminal)
- Stag3 (STAG3 cohesin complex component)
- Stx2 (syntaxin 2)
- Il12a (interleukin 12a)
- Slc46a3 (solute carrier family 46, member 3)
- Cdc42 (cell division cycle 42)
- Aspn (asporin)
- Ttll4 (tubulin tyrosine ligase-like family, member 4)
- Rapsn (receptor-associated protein of the synapse)
- Cib2 (calcium and integrin binding family member 2)
- Aqp1 (aquaporin 1)
- Abcc2 (ATP-binding cassette, sub-family C member 2)
- Rnf25 (ring finger protein 25)
- Col4a5 (collagen, type IV, alpha 5)
- Wdr41 (WD repeat domain 41)
- Nab1 (Ngfi-A binding protein 1)
- Cul7 (cullin 7)
- Rhpn1 (rhophilin, Rho GTPase binding protein 1)
- Grm3 (glutamate receptor, metabotropic 3)
- Clock (clock circadian regulator)
- Med23 (mediator complex subunit 23)
- Nras (Nras proto-oncogene, GTPase)
- Tbx22 (T-box 22)
- Ehd1 (EH-domain containing 1)
- Map3k10 (mitogen-activated protein kinase kinase kinase 10)
- Trh (thyrotropin releasing hormone)
- Nodal (nodal growth differentiation factor)
- Hspa5 (heat shock protein family A (Hsp70) member 5)
- Sdc1 (syndecan 1)
- Bscl2 (BSCL2 lipid droplet biogenesis associated, seipin)
- Cybrd1 (cytochrome b reductase 1)
- Kash5 (KASH domain containing 5)
- Duoxa2 (dual oxidase maturation factor 2)
- Rnf14 (ring finger protein 14)
- Wdr45 (WD repeat domain 45)
- Brwd1 (bromodomain and WD repeat domain containing 1)
- Ercc8 (excision repaiross-complementing rodent repair deficiency, complementation group 8)
- Shh (sonic hedgehog signaling molecule)
- Fstl1 (follistatin-like 1)
- Ntrk2 (neurotrophic tyrosine kinase, receptor, type 2)
- Acan (aggrecan)
- Otud6a (OTU domain containing 6A)
- Mcu (mitochondrial calcium uniporter)
- Sla2 (Src-like-adaptor 2)
- Ankrd11 (ankyrin repeat domain 11)
- Cyp17a1 (cytochrome P450, family 17, subfamily a, polypeptide 1)
- Rxrg (retinoid X receptor gamma)
- Pld5 (phospholipase D family member 5)
- Prr5 (proline rich 5 (renal))
- Ncapd3 (non-SMC condensin II complex, subunit D3)
- Usp11 (ubiquitin specific peptidase 11)
- Mettl22 (methyltransferase 22, Kin17 lysine)
- Fgf10 (fibroblast growth factor 10)
- Smyd2 (SET and MYND domain containing 2)
- Chrna7 (cholinergic receptor, nicotinic, alpha polypeptide 7)
- Trpm1 (transient receptor potential cation channel, subfamily M, member 1)
- Lepr (leptin receptor)
- Aspm (abnormal spindle microtubule assembly)
- Chuk (conserved helix-loop-helix ubiquitous kinase)
- Tm9sf4 (transmembrane 9 superfamily member 4)
- Casp2 (caspase 2)
- Elmod2 (ELMO/CED-12 domain containing 2)
- Mocos (molybdenum cofactor sulfurase)
- Serpinb2 (serine (or cysteine) peptidase inhibitor, clade B, member 2)
- Usp33 (ubiquitin specific peptidase 33)
- Dgkk (diacylglycerol kinase kappa)
- Fndc7 (fibronectin type III domain containing 7)
- Rbm14 (RNA binding motif protein 14)
- Resp18 (regulated endocrine-specific protein 18)
- Cxcl9 (C-X-C motif chemokine ligand 9)
- Celsr1 (cadherin, EGF LAG seven-pass G-type receptor 1)
- Tmem9b (TMEM9 domain family, member B)
- Slc9a9 (solute carrier family 9 (sodium/hydrogen exchanger), member 9)
- Hdac1 (histone deacetylase 1)
- Mdk (midkine)
- Nxn (nucleoredoxin)
- Zmym4 (zinc finger, MYM-type 4)
- Fgl1 (fibrinogen-like protein 1)
- Taf2 (TATA-box binding protein associated factor 2)
- Lrrk1 (leucine-rich repeat kinase 1)
- Flvcr2 (feline leukemia virus subgroup C cellular receptor 2)
- Tchp (trichoplein, keratin filament binding)
- Vps33b (vacuolar protein sorting 33B)
- Anapc15 (anaphase promoting complex C subunit 15)
- Gimap6 (GTPase, IMAP family member 6)
- Hbs1l (Hbs1-like (S. cerevisiae))
- Adipor1 (adiponectin receptor 1)
- Spryd3 (SPRY domain containing 3)
- Atp11c (ATPase, class VI, type 11C)
- Nisch (nischarin)
- Ampd2 (adenosine monophosphate deaminase 2)
- Aqp3 (aquaporin 3)
- Cps1 (carbamoyl-phosphate synthetase 1)
- Eftud2 (elongation factor Tu GTP binding domain containing 2)
- Slc24a4 (solute carrier family 24 (sodium/potassium/calcium exchanger), member 4)
- Fgf20 (fibroblast growth factor 20)
- Zc3h13 (zinc finger CCCH type containing 13)
- Abcg2 (ATP binding cassette subfamily G member 2 (Junior blood group))
- Rfc1 (replication factor C (activator 1) 1)
- Lpcat2 (lysophosphatidylcholine acyltransferase 2)
- Rab43 (RAB43, member RAS oncogene family)
- Ptpn23 (protein tyrosine phosphatase, non-receptor type 23)
- Gfpt1 (glutamine fructose-6-phosphate transaminase 1)
- Ltk (leukocyte tyrosine kinase)
- Mgst1 (microsomal glutathione S-transferase 1)
- Tmem51 (transmembrane protein 51)
- Dnase2b (deoxyribonuclease II beta)
- Trip13 (thyroid hormone receptor interactor 13)
- Pdzk1 (PDZ domain containing 1)
- Cyp7a1 (cytochrome P450, family 7, subfamily a, polypeptide 1)
- Ska2 (spindle and kinetochore associated complex subunit 2)
- Elk3 (ETS transcription factor ELK3)
- Ppil3 (peptidylprolyl isomerase (cyclophilin)-like 3)
- Rbl2 (RB transcriptional corepressor like 2)
- Padi3 (peptidyl arginine deiminase, type III)
- Pcsk2 (proprotein convertase subtilisin/kexin type 2)
- Hnf4a (hepatic nuclear factor 4, alpha)
- Tmem87b (transmembrane protein 87B)
- Snx6 (sorting nexin 6)
- Mettl16 (methyltransferase 16, N6-methyladenosine)
- Ap2a2 (adaptor-related protein complex 2, alpha 2 subunit)
- Rexo2 (RNA exonuclease 2)
- Snx15 (sorting nexin 15)
- Usp47 (ubiquitin specific peptidase 47)
- Npy5r (neuropeptide Y receptor Y5)
- Adamts16 (ADAM metallopeptidase with thrombospondin type 1 motif 16)
- Tmem129 (transmembrane protein 129)
- Kctd1 (potassium channel tetramerisation domain containing 1)
- Arrb2 (arrestin, beta 2)
